# MutSbeta complex binding

Organism: Rattus norvegicus
Source: Gene Ontology annotations
Aspect: molecular function
Evidence codes: IEA electronic annotation; ISO sequence orthology

Binding to a MutSbeta mismatch repair complex.

Genes annotated directly (2):
- Mcm8 (minichromosome maintenance 8 homologous recombination repair factor): enables, IEA; ISO
- Mcm9 (minichromosome maintenance 9 homologous recombination repair factor): enables, ISO

Shown not to apply (1):
- Mutyh (mutY DNA glycosylase): enables, ISO

Identifier: GO:0032408
Parent terms: is a mismatch repair complex binding
